# BRCA1

Organism: Homo sapiens
Source: Harmonizome dataset JASPAR Predicted Transcription Factor Targets
Set type: transcription factor
Association: target gene-transcription factor associations predicted using known transcription factor binding site motifs
Measurement: association by computational motif search

breast cancer 1, early onset. This gene encodes a nuclear phosphoprotein that plays a role in maintaining genomic stability, and it also acts as a tumor suppressor. The encoded protein combines with other tumor suppressors, DNA damage sensors, and signal transducers to form a large multi-subunit protein complex known as the BRCA1-associated genome surveillance complex (BASC). This gene product associates with RNA polymerase II, and through the C-terminal domain, also interacts with histone deacetylase complexes. This protein thus plays a role in transcription, DNA repair of double-stranded breaks, and recombination. Mutations in this gene are responsible for approximately 40% of inherited breast cancers and more than 80% of inherited breast and ovarian cancers. Alternative splicing plays a role in modulating the subcellular localization and physiological function of this gene. Many alternatively spliced transcript variants, some of which are disease-associated mutations, have been described for this gene, but the full-length natures of only some of these variants has been described. A related pseudogene, which is also located on chromosome 17, has been identified. [provided by RefSeq, May 2009] (NCBI Entrez Gene Database, 672)

Genes (1756):
ABCG5, ACAD8, RELT, CDK18, VSIR, KRTAP15-1, KCNJ11, CDRT15, LOC100190940, CDRT4, SHF, SLC6A16, PSMG2, SYNDIG1L, POLR1B, DPP3, DPYSL2, RTL10, FRMPD2, DZIP1L, CFAP61, SNORA50C, MIR1913, IFNA8, CAPRIN1,
TGIF1, AIP, B4GALT5, NANOS3, MIR4295, MACO1, CCK, OPHN1, SCD5, DPF1, RIMS3, TRIM26, FAM107B, TMEM67, EBNA1BP2, ZNF700, PPP2R2B, ZNF528, STS, RHOT2, BUD31, CEP170P1, ZNF197, RALGDS, FBXL8,
PCLO, SHISA5, TRIM32, PIN4, CACNA1G, PRDM7, KRT72, OR8B4, PDZD11, CUL2, NUMBL, ZNF462, MIR514A2, LINC00301, SPTA1, B4GALNT2, SMG8, SERGEF, PRDM9, MSI2, NAPG, EFL1, NDUFA13, AARSD1, GIT2,
ASB16, SLC13A4, POLR2J4, PLEKHS1, PRAMEF19, ZNF204P, NEUROG2, SEMA7A, MIR1276, TNRC6B, ACOT7, OR11H6, OR10H4, SLC35A5, TOX, LYZL6, KLHDC3, LOC100289650, ATG9B, GJA9, NUTM2G, NLRP12, SLC25A16, TMUB1, MIR376A2,
PTPRS, CCDC38, RUSC1, ABHD1, PRODH2, MIR363, ANXA8, MIR33A, SH3BP5, AMELY, PRKACG, TM9SF2, PRDM2, SAPCD1, MIR532, SUGCT, CHIA, MIR3928, INTS4, GTSF1L, MIR1283-1, ACY3, FOXRED2, LRRC18, ATP6V1G2-DDX39B,
HILPDA, LEMD3, MIR4257, FAM197Y2, MIR4282, BLOC1S1, PDE4B, LOC100129917, ELMO1, ARHGEF12, ASB5, BIVM-ERCC5, CDC23, PPP4R1L, PABPC5, C2, MIR195, SMARCE1, CDHR3, SNORD17, SNORA13, ATP1A2, MCOLN1, CD163, DNAAF3,
FAT1, JPH4, ARHGEF4, CCDC152, REEP2, SLC26A7, ZNF662, PSMB11, DAPL1, HINT3, HERC2P7, ATXN7L1, LRRC1, UMOD, FGFR2, SNORD32B, PLPP4, RBBP6, MAP7D3, RIOK2, UBE2Q2P2, MAP1B, PRR9, RSBN1L, MIR539,
EFHC2, METTL6, METTL16, TMEM45B, SEL1L3, AUNIP, PIK3CD, ACP7, PRR21, PCYOX1, DDX39B, PEDS1-UBE2V1, ACAP1, POMP, TTTY17B, PPFIBP2, KIDINS220, LOC643406, TRIOBP, ITGB4, TCEAL2, H4C15, LILRP2, SCARF1, COA5,
MIR600HG, SMAD3, REXO1L1P, LRRC56, ABCA8, ALPG, SNORD115-4, ESR2, LINC02901, STRIP2, CCL4, SMUG1, ASCC2, IGFBP7, MS4A6E, IQGAP3, RNASE13, DPRXP4, SNORD1B, SNORD116-7, SCUBE2, FCGR1BP, REM2, LOC389834, OXA1L,
RNASE1, MEF2D, PSMA4, TRPT1, PNPLA1, MEGF9, ENO2, MUC4, SAR1A, LDHA, IMPDH1, RAP1A, PDE3B, MCL1, PLS1, NRG1, TRUB2, LINC00313, EDF1, AMY2B, MIR939, LGALS9B, ANAPC13, MTHFR, CCDC184,
GPRASP1, ERMN, SPAG1, ITGA8, SLC6A1, NREP, ZNF385D, ZNF12, FOSB, ERGIC2, LOC440173, MSGN1, POLDIP2, MAX, DCHS1, KCTD11, OR52M1, MBD1, HNRNPH3, BHMT, CIBAR2, MMP23B, TSGA10IP, PSMB5, ZNF671,
THAP1, MIR25, UBA2, CDK16, ADGRF5, RAB5B, NPAT, C22orf46P, GABRR3, PIRT, RNF19B, NKG7, SLC25A4, COL11A2, BCL7A, RNF10, HTRA2, SPART, CREB3L2, NAA50, PNO1, OR2H1, RNF17, SMIM10L2A, HSPG2,
REXO1L2P, UBE2Q1, NHERF1, PDCD5, H4C14, CREM, SMAGP, KCNJ15, TP63, EPHB3, LILRB2, YOD1, CASC2, BRD9, PLS3, PRRC2A, TBXAS1, MMD, B2M, PTPRU, SERPINB4, SERTAD3, ZNF266, MFGE8, ADAMTSL2,
PDE4D, ATP6V0A2, SYBU, PAK3, CPEB1, MAGEA11, CCNB1, PSD3, DUSP7, MIR514A1, PDE6A, CDPF1, PAFAH1B3, CCL16, MUC1, DCAF11, SNORD36B, MATCAP2, CSTPP1, CTSE, KCNMB1, TRIP6, SNORA40, GAGE12G, ELOVL1,
PROK1, ZGPAT, KCNIP1, FAM215A, LAMB1, HMOX2, PNMA8B, SPTLC3, JUP, HPR, ZFP57, ABRAXAS2, EDN1, MIR3186, TRIML1, DRC2, HEXIM1, MIR3687-1, CPNE4, INTS4P2, GAGE2D, CSMD3, PDGFRB, GBP6, TAC3,
KLHL36, DHX30, CHRNA3, MTRNR2L8, TMED5, MIR3615, RNASEH1, RBM4B, SPG21, YY2, LYPD6B, GUK1, ARMCX2, XPNPEP2, CXorf66, XGY2, SLC9A1, TTTY17A, DEFB119, FLT3, LOC283788, PEMT, MIR3173, SNORD113-5, CCDC82,
KPNA1, OBP2A, NPY, RUSC1-AS1, TMCO2, MAT1A, DOK2, PCDH11X, SNORD9, C20orf202, FKBP9P1, AMDHD2, PTPRC, TSSK2, SSH3, SCUBE1, SLC6A18, PRORSD1P, DNAH1, POU5F1P4, AMIGO1, DGKA, NACC2, GRXCR1, PGM2,
MIR320E, FGFR1, TRAT1, MAN1A2, PRICKLE1, SAXO5, PPP6C, MAGEA12, PELP1, SUPT20H, RNF39, LINC00261, KLHL34, ACSL5, SPMIP9, FRMD1, PRSS22, RAPGEF1, TYMS, MIR3194, RHOXF1, FADS2, IRS4, MIEN1, CMIP,
PLA2R1, SRP9, SNORD115-21, ASB10, FERMT3, IL27, PDYN, PCDHB12, SNORA2B, AMER2, PRPF31, SH3BGR, PTPN12, RPL34, HSD3B2, MIR1289-2, RORB, OR56B1, ZNF404, LOC100272216, FAM222A, UQCRHL, RDH13, AADACL2, MIR4262,
SCN11A, LINC02909, RNH1, EVC2, CNR1, RASSF10, RPRML, WNT2B, TXNDC2, FAM78A, FLT1, CEP41, PAGE3, CACNB1, PTPRK, CSNK1D, FABP6, KNDC1, DNAAF2, HRH4, TMEM63C, MIR1225, SPIN1, SLA2, MB,
RICTOR, SERP2, ABHD16A, SNORD115-18, BBC3, NCOA4, DYNC2LI1, VIRMA, ZNF791, GPR35, PDZK1IP1, POP4, ASB9, ABCB5, CLCN1, STN1, ARC, SFTPB, ACCSL, MME, SOX21, MCFD2, PRAMEF11, PRRG2, SNX33,
TGM3, PCBD2, SLC30A8, MAN1C1, TNXB, SPOCK1, TRIM61, CYP1A1, KIF20B, H2BC18, BMP4, CDR2L, CYP2A13, MKRN1, POLR3A, VAMP1, SLC36A4, TNK2, ELAC1, SNORD66, HLA-E, PCDHGB2, EIF5, C2orf72, PMPCB,
ZNF79, SELE, TMEM219, ZNF823, OR4N2, LRTM2, NCKAP1L, NALF1, CLN8, SMC4, CCZ1, BRSK2, REEP1, IGBP1P1, NAALADL1, LAT, SNX21, CD59, FAM182B, HDGF, MIR124-3, PLPPR1, MIR320B2, GPT2, CA11,
ELF1, HCG26, EPOR, VAPA, CCDC125, TMEM50B, LCE1A, RXFP2, SEC13, ZNF44, PNLIPRP2, PPY, NDUFV3, WTAP, IPPK, LINC00184, UBE2E1, CT62, HS3ST4, SCARNA14, ZNRD2, PHF12, HNRNPA3, DDX5, PGAP6,
CCN1, FBXO28, OR4L1, ZYG11B, MARK3, ADTRP, CITED1, LRRC40, FHIP2B, CCDC85C, ABI1, SCAF4, KCNK5, EVA1A, TP53BP1, MIR1236, ACTB, IL17RC, FTO, OR4N3P, PTTG3P, MRRF, XAGE1B, USP31, CUL9,
ZBTB20, PUS10, PARP1, PGGHG, HNMT, H6PD, SCIN, E2F4, F8, RAD1, ZNF324, ZP3, CABS1, FAM241B, TMEM236, GPR26, PDZRN3, EMD, S1PR2, SPIN3, SULT1B1, DHRS9, AURKAP1, SPHK2, CYP2C9,
MTHFD2L, MECR, TBX1, RTN4, GTF3C2, GLA, NDUFS2, MIR500A, KRTAP4-9, LYPD6, SIM2, LRR1, MFAP5, HPF1, KIF18A, MMEL1, NARS1, DMD, APOBEC4, PMEPA1, RERE, MIR944, NUDT3, MIR514A3, ZCCHC24,
TRIM13, SLC1A4, CENPQ, ABRAXAS1, PHLDB2, SMOX, GAGE12J, CLPB, LTF, SHISAL2B, ZNFX1, CLDN17, PSG9, XPO6, CPO, CCL13, TSEN2, H1-9P, HOXB5, CAV1, COX11, AP5S1, LOC440117, PRXL2C, PDE5A,
BAG5, C15orf62, TPO, PDHA2, ZAP70, TCEANC2, ERBB3, SNORD115-17, PAX6, PCNAP1, HES2, SSX3, CEPT1, LRFN4, PCP2, PRKCZ, ZDHHC4, TNPO3, SNORA28, PRG3, SULT6B1, COX6B2, CSHL1, PPIA, HYCC1,
WDR27, ADGB, LINC01559, SRP19, SNORD115-20, FNDC3A, SLC25A12, NOPCHAP1, LOC644936, APOBEC1, MIR130B, ISY1-RAB43, ATP2C1, ATAT1, PDE1B, GPX5, ARMCX1, ZNF596, ITGAE, RIPK3, TTTY21, GAGE12H, CACNA1F, SNORD115-19, PGBDF,
SNORD115-30, CELSR1, TMEM92, SIGLEC11, SNORD115-43, RGS3, MAU2, NBL1, GPR78, USP26, KDM4C, PRAMEF20, SCAMP2, CD99, PPP1R9A, KRT4, TRIM40, PTCH1, VWA3A, LOC650293, NBPF14, CYB5R5, SNORD115-41, CMBL, ZNF182,
CHRNG, HNRNPC, STRADB, SPON2, TARS3, NPM2, PQBP1, ARHGDIA, MIRLET7A1, NHLRC4, EBPL, NR3C1, CNOT9, CADPS, TREM1, ZIC5, CPB2, PTER, LEAP2, RGMB, DNAH5, LOC400940, ZMYM2, MRPS27, SYNGR2,
LRRIQ1, PPP1CA, PPP2R3C, AGPAT3, HOXA7, TCEAL3, LGALS3, TUBGCP4, PAICS, PLXNC1, EML2, KLHL1, SGK1, ECI1, DNASE1L1, PROZ, WASHC4, GASK1B, KIF19, BLOC1S5, PLA2G6, ARMCX6, TESMIN, DNAH2, CDC25B,
ERICH6B, KLC3, MAPK7, NMUR1, SNORD108, ZNF628, CCDC149, MED22, MIR410, SNORA21, SEC14L2, SEPTIN4, APLN, HACE1, HLA-DQA2, CRNDE, CPA1, HSD17B1, NCF1, THEMIS2, SNRK, SETD6, CNGA4, ZNF365, MDGA2,
LRBA, KIAA1210, SLC34A2, MIR4271, SERPINA1, SNAP23, TVP23A, FEZF1, AHSA1, CEP70, TBC1D24, WBP1, FAN1, TTTY23, ARPC5, LGALS9C, PCDHGB8P, PRSS58, SMCR8, HPSE2, GPR132, OR4D1, ANKRD10, LINC00293, MYRF-AS1,
ADRA1A, ZNF738, APBB3, GNB3, MGAT4A, DLX1, STRA6, LACTB, SNX25, IL36G, PITX1, NHERF2, OR2L2, DPY19L2P2, SLC66A3, CEP78, ZC3HAV1, ROR1, SLC47A1, CDNF, EED, MTCL2, SNORD115-29, GPHRB, MOV10,
STX6, MRM2, NR2F2, BCR, SAMD4B, ZKSCAN3, BLOC1S1-RDH5, CARS1, CBLN2, PDCL, EXTL1, TADA2A, IP6K1, HSD11B2, ZSCAN30, WBP1L, FAM149A, USP25, ANKRD18A, NDUFS5, HTATIP2, AKR1B15, KRTAP16-1, ANKRD24, SNORD116-18,
GOLGA7B, CYLD, MIR3606, CCDC120, ZFPM2, AK4, RPL22, CASKIN2, SEMA4G, C1orf52, NDN, FZD5, PSMA5, CST4, IGSF1, FABP12, INTS6L, NCF1C, LRTM3, TSLIG1, CEP152, TOP6BL, PDIA6, AOX2P, MIR3182,
TICRR, HPVC1, DGKG, CLDN22, ZNF3, SLC5A3, RBFOX1, C9orf72, PSMD7, CRADD, MPST, RALA, LOC283332, TBC1D29P, TFAP2C, TAMALIN, AKAP8, STC1, NAV2, DHRS7C, DEFB136, LDB3, CREB3L3, ABRACL, NIP7,
RTN4R, MAP6D1, LINC02878, VDAC1, NPAS4, UBE2O, MLH1, AIRIM, GLIS3, HOXA1, DLG5, MIR3150B, SCARNA13, WTIP, LINC00588, NUTM2F, NOP14-AS1, LGR6, TARS1, NME7, PSIP1, BEND7, CACNA1C, PDE1C, VCF1,
MIR3648-1, SNORA66, RHOXF2B, ATM, MKRN2, SVIL, PRSS12, NFE2L1, MAP3K21, SCARNA23, COX6C, SYT16, ARRDC1, CUTC, AFTPH, MIR376B, PPIF, SLC7A1, MIR144, MIR631, AANAT, DNAJB8, ANXA9, CYB561A3, RAET1E,
INO80B-WBP1, LGI3, GATA2, GPER1, RAB5IF, SNORD115-36, RAPGEF3, MGC45800, IFFO2, AIRE, ABCG1, AHSG, TCP11L1, SAE1, MIR1911, DUSP29, LOC100287042, KLHL2, CDH7, UPK3A, AFG2B, TLE1, TOX3, CAMK1, SLC25A24,
MIR219A1, GJD3, AWAT2, MIR517A, SNORA1, GTF3C3, ENTPD4, KCNT1, NR2C1, KANK1, USP4, MITF, EHMT2, SARS1, CYB561, ASCL1, GAGE1, DEF8, MX1, OSGIN2, NDUFB2, CISD1, CCZ1B, PLXDC1, IFT70B,
PSMA3-AS1, TIPIN, RIMKLA, EFCAB3, EXOSC2, SYNDIG1, LEPR, METTL5, SCN1A, KRT36, NEIL1, OR2K2, MECOM, IGDCC3, DUS3L, STAU2, MAGEB1, DDAH2, CEP57L1, MRPL42, C9orf153, METTL13, RASAL1, MIR155, FAM230C,
ABCF3, GOSR2, GABRA6, ARMC12, TIGD5, S100Z, RAB25, ITSN1, FAM216A, RLN1, OR1E1, LOC100499194, KRABD5, AP2S1, DMRTA2, WDR44, CAMK4, BCAS4, C17orf100, ZMAT1, PPP1R2C, CDCA7L, TCHP, GNL1, PLEKHG5,
CCDC154, GNG2, MTMR9, MTG1, LINC00112, GKAP1, GPR137B, SYTL4, GRHL3, LOC645513, TMEM79, TMEM115, HNRNPUL1, IQCF1, SPSB1, LARP1, SCARNA4, SYNE3, ANAPC11, TYW3, PARD6B, CXXC1P1, BSCL2, BCL2L1, ARHGAP6,
OVCA2, ZNF274, ATRAID, EIF1AY, TTYH1, ZBED8L, GAGE12C, PCDHGA12, MIR1-1, CALCR, ELAVL2, KRTAP4-7, TM4SF18, NEDD9, ANKFN1, EME1, TTTY21B, ZNF491, PTPN1, RAB43, FPR2, ATP1B1, PSMA7, FKBP10, ATP8B2,
PRDM16, BLOC1S4, PLXNB1, OPN4, CCL17, OR51E1, ONECUT2, PNMA5, CCDC102B, SETD4, THRA, PGA4, PAX2, PRKX, FIGNL1, ADAM23, SLC38A11, SENP2, PDP1, KPRP, PLCB4, ERCC3, SEC11C, MEIS2, PKDREJ,
NMNAT2, TUBA3D, NWD2, ICA1L, PPIB, PLSCR3, IPO7, SLC4A2, TTTY17C, ZNF256, NKRF, PARP3, CLOCK, TTR, MIR320B1, EEF1DP3, DPH2, SLN, DYNAP, LSM2, IGF2BP2, HDGFL1, GREM1, POLR3G, TAL1,
PITPNC1, SPRR2A, ATG14, TXNRD1, MEF2B, SIGLEC1, MGST2, FLT3LG, TMEM72, ABHD17A, P4HA2, GIGYF1, LOC647859, TTC33, MLF1, CST2, RNF4, LOC115110, PCDHB16, HELZ2, MTR, VCF2, GABRA3, PI3, SLC31A1,
FMR1NB, SUV39H2, NOVA2, KLK2, ATP6V1E1, NUP155, KBTBD7, MRPL23, SNORD114-20, CLDN23, TLX2, OR4F4, HLTF, CHID1, CLEC4M, MIR103A1, SEC31A, RFLNB, CTCF, HADHA, CYP2B6, CST6, ISY1, KIAA1614, RAB3GAP2,
PI4KAP2, LINC03042, UPF3A, FHAD1, LIAS, SNORD115-11, MPI, KRTAP20-1, HOMER3, FASTKD5, MIR4279, LARP7, FOXJ2, FBXO22, CDH12, NOM1, FXR1, COL1A2, ARL5A, NBPF22P, CALN1, SIGLEC9, MIR3916, MAGEA5P, TNF,
ZNF787, AKR7A3, NCK1, ATP8B4, IFT122, VPREB3, NOX5, EPHB4, TMEM123, IFT46, ZNF398, NEU1, SUPT16H, HECTD4, ANKRD33, IFI30, CCL1, MYO18B, TOPAZ1, SET, FAH, TRPV4, C12orf57, FLOT1, MRPL46,
KBTBD11, TUSC3, BANP, TTTY23B, LAMA3, CLMN, CS, SLC75A1, WASH3P, NPTN, SLC71A1, MIR3190, PRKG2, ARID2, PRR5-ARHGAP8, TRERF1, MRPL37, LOC91450, RHEX, PEX3, PTPA, CGB1, NOP9, ZAR1, GRP,
NKIRAS1, ARHGEF7, AA06, ALOX12, CTDNEP1, PDCD11, GAGE12E, NFIA, ASB3, LRRC45, LMBRD1, MIR7-3HG, PLBD2, SLC22A9, POM121C, LZTS2, MGAT1, MIR20B, METTL24, OR6B3, WASHC2A, MIR487A, HSD3BP4, GNPTG, GCFC2,
TMED6, LOC401242, ATL3, MIR3650, CCDC86, OPN1SW, C8A, IFI6, MTRNR2L7, ERCC2, GAGE12D, SNORD124, GAS2, ITGB1, FRMD7, RHOH, GPR150, MEPCE, SDC4P, MEPE, TCF19, RNF144A, MINDY1, ABCF2, LOC442028,
MND1, MCPH1, INTS4P1, PCDH7, POM121, MIR551A, RHOXF2, RIOX2, MYO1C, ITGB6, LOC645166, DEFB113, LOC100288911, MS4A10, SYNPO, LINC00685, MYT1, LMO3, BRD4, EXOC5, N4BP2, GZMB, FRMPD2B, GRSF1, NAT9,
RNF14, TFRC, BRD2, NECTIN1, BCAT2, CEP131, MYOCD, TRAPPC5, NRCAM, TSPAN5, LPAR5, AFMID, PIGT, MIR423, NKAIN4, CACNG2, CORO1A, RBP7, STK32A, ARL5B, AAGAB, GOLM2, GJA9-MYCBP, NHSL1, ZNF556,
STK38, MAFB, CCDC141, LGALS9, SPRYD3, UTP4, PTGFR, H2AC8, TRIM23, SNRNP40, PHTF1, ALG10, SEBOX, HCP5, DNAI7, RAD9B, EEF1AKMT2, PCDH12, IFITM2, CARMIL1, OSBPL1A, SLC25A34, GCNT1, PSMD2, LOC100132352,
RGMA, SLC10A3, NOAZFP, CADM2, PCGF1, KPNA3, PDE2A, RGS4, SOWAHA, PIGR, TNIP2, ZNF468, LOC100133091, LOC100128573, LHX9, ME3, ALAS1, LMOD1, SH3D19, HOXD11, SNORA84, SLC25A26, HJURP, OR5AN1, FBXO45,
DCTN6, RWDD4, SYNGR3, BTNL8, ZKSCAN5, OR1L6, NPBWR2, CTXN3, STOML1, C1orf159, VWA2, SDHA, ARSF, BLOC1S5-TXNDC5, LRRC46, FXYD1, DGKH, MYBBP1A, GAGE10, GGN, SNTN, ZNF473CR, CASP4, CRTC1, LOC100506023,
AMPD3, ZFP42, IFNA7, SNORA71B, RBMY2EP, PZP, COL8A2, MIR383, ALDH3B1, SPDYE8, OR52I2, SNORD116-5, ROM1, EXD2, PRSS16, RBM15B, PDE4A, DBNDD2, FCMR, TDP1, CDK5RAP2, HSPBAP1, HCG9, MARCHF6, GRAP,
PROX2, IVNS1ABP, COL4A1, PSMB9, VARS1, ATF7IP2, LTB4R, TTC21A, SNORD37, CALHM4, NTMT2, BCL9L, RB1, MRPL40, CX3CR1, ZBTB48, GPR142, GSTO1, MITD1, DYRK4, SSUH2, MTHFSD, H2BC8, SPINK9, MIR888,
LY86-AS1, MOB4, POM121L12, S100A13, SLC23A3, MILR1, PRELID1, IFT81, BBS2, ALDOC, AP1B1, ATP2B2, LINC02877, DOCK7, HAUS3, LAMP5, FAM32A, DRD1, TMC7, SERBP1, FBXO15, NPEPL1, CSAG3, MIR1908, FAM30A,
CYP21A2, PEG3-AS1, MASP2, INO80B, LRP4, CELP, RASA2, TBC1D31, TTYH2, RNF6, RPS6KA2, MNAT1, PEAK3, SH3BP2, ARIH2, NR2C2AP, GALK1, RUFY1, NPPA-AS1, FBXL19, PDZRN4, LRIT1, RDH5, LRRC70, BTN3A2,
MT1H, CAMTA2, BRD3, ARHGAP26, TLR7, ADAMTSL3, MTHFS, MOGS, SP100, IFT27, ARF6, ZNF407, ZNF540, TTTY20, DNAAF11, FRA10AC1, ADORA3, STARD13, PIPOX, PEDS1, LOC439994, MIR488, GRAMD2B, HIC2, HRCT1,
ACVR1B, GPR137, DERA, SMIM15, MIR4260, RNF181, CCDC90B, SPON1, JMJD1C, HTR3D, SNORD115-15, VPS16, SOCS2, GPAT2, SPTY2D1, MIR3663, MYO18A, DMTN, DPEP2, SYNCRIP, FAM86C1P, APOL4, P2RY8, MAP3K12, DRAM1,
SWAP70, IRX1, LOC100130264, G6PC2, PTRH2, SNORD75, CXADRP3, SCN7A, DGKQ, TCF7, SMARCA1, BTN2A2, EIF4E3, PRR11, RBM23, LYPD1, F2RL2, C18orf32, IMPA2, SMYD4, GPR65, EDC4, HSD3B7, PIANP, LRRFIP1,
VPS9D1, GNG8, MIR3138, ZDHHC1, CNIH2, TRIML2, SLC35G5, MTHFD1, KLHL20, INSIG1, ZNF624, FAM81B, LPXN, CDRT15P1, MIR941-1, MANBA, TMEM220, MRGPRE, ZNF335, SLC16A2, EXO1, UBE2Q2, HMGA1P7, GPBP1, SOS2,
SCHIP1, FAM185A, LOC100129316, KCNAB2, EIF4EBP1, FOXK1, SOX5, DCTN1, USP54, TXNDC8, IFIH1, SYNE4, JUN, MYOT, TM6SF1, TREML5P, EPAS1, RMC1, ECI2, UBD, VRTN, MICOS13, EFCAB10, PRSS53, CCDC122,
JUNB, GTPBP6, WWC1, OAZ3, SLC25A32, SPATA31H1

Link: http://www.ncbi.nlm.nih.gov/gene/672
